Compound: lovastatin
Species: Homo sapiens
Database: DSigDB
Evidence: approved drug, PubChem bioassay activity

Targets (32):
- ABCB1 (ATP binding cassette subfamily B member 1)
- ADORA1 (adenosine A1 receptor): IC50 26.72 uM
- AKT1 (AKT serine/threonine kinase 1)
- AR (androgen receptor): Ratio Potency (uM) 5.26203 uM
- CYP19A1 (cytochrome P450 family 19 subfamily A member 1): Potency 11.8832 uM; Potency 27.1672 uM; Potency 34.859 uM
- CYP1A2 (cytochrome P450 family 1 subfamily A member 2)
- CYP2C19 (cytochrome P450 family 2 subfamily C member 19)
- CYP2C9 (cytochrome P450 family 2 subfamily C member 9)
- CYP2D6 (cytochrome P450 family 2 subfamily D member 6 (gene/pseudogene))
- CYP3A4 (cytochrome P450 family 3 subfamily A member 4): Potency 10.0 uM
- GAPDH (glyceraldehyde-3-phosphate dehydrogenase)
- HDAC1 (histone deacetylase 1): IC50 11.911 uM
- HDAC2 (histone deacetylase 2): IC50 25.933 uM
- HDAC6 (histone deacetylase 6): IC50 16.285 uM
- HMGCR (3-hydroxy-3-methylglutaryl-CoA reductase): IC50 0.002 uM; IC50 0.02 uM; IC50 0.0295 uM; IC50 19.8 uM
- IDH1 (isocitrate dehydrogenase (NADP(+)) 1): Potency 7.3078 uM; Potency 18.3564 uM
- ITGAL (integrin subunit alpha L): Kd 12.9 uM
- MDM2 (MDM2 proto-oncogene)
- MDM4 (MDM4 regulator of p53)
- NFE2L2 (NFE2 like bZIP transcription factor 2): Ratio Potency (uM) 30.4821 uM
- NR0B1 (nuclear receptor subfamily 0 group B member 1)
- NR1I2 (nuclear receptor subfamily 1 group I member 2): Potency 31.6228 uM
- NR3C1 (nuclear receptor subfamily 3 group C member 1): Potency 21.3138 uM
- RORC (RAR related orphan receptor C): Potency 4.7308 uM
- SLC6A2 (solute carrier family 6 member 2): IC50 8.753 uM
- SLC6A3 (solute carrier family 6 member 3): IC50 10.104 uM
- SMARCA2 (SWI/SNF related BAF chromatin remodeling complex subunit ATPase 2)
- SMN2 (survival of motor neuron 2, centromeric): Potency 15.8489 uM
- STK33 (serine/threonine kinase 33)
- TACR2 (tachykinin receptor 2): IC50 28.224 uM
- TDP1 (tyrosyl-DNA phosphodiesterase 1): Potency 11.8856 uM; Potency 13.3359 uM; Potency 20.5962 uM; Potency 25.929 uM
- VDR (vitamin D receptor): Potency 50.1187 uM
